phagosome-lysosome fusion
Gallus gallus, Gene Ontology annotations

The creation of a phagolysosome from a phagosome and a lysosome.

Identifier: GO:0090385
Parent terms: is a vesicle fusion; part of phagolysosome assembly
Aspect: biological process
Evidence codes: IBA biological aspect of ancestor; IEA electronic annotation; ISS sequence or structural similarity

Genes annotated directly (5):
- TMEM175 (transmembrane protein 175): involved in, ISS
- RAB42 (RAB42, member RAS oncogene family): involved in, IBA
- RAB20 (RAB20, member RAS oncogene family): involved in, IEA
- RAB7B (RAB7B, member RAS oncogene family): involved in, IBA
- RAB38 (RAB38, member RAS oncogene family): involved in, IBA

Genes annotated directly: involved in, IBA; IEA (4):
- RAB39A (RAB39A, member RAS oncogene family)
- PIKFYVE (phosphoinositide kinase, FYVE-type zinc finger containing)
- RAB34 (RAB34, member RAS oncogene family)
- RAB7A (RAB7A, member RAS oncogene family)
